Organism: Caenorhabditis elegans
Source: Alliance of Genome Resources curated wild-type expression

Genes expressed here (3):
- egl-18 (Putative transcription factor egl-18): (Nematoda Life Stage, in situ reporter) PMID:11532911
- elt-6 (Transcription factor elt-6): (Nematoda Life Stage, in situ reporter) PMID:11532911
- ten-1 (EGF-like domain-containing protein;Teneurin-1;Tox-GHH domain-containing protein): (Nematoda Life Stage, in situ reporter) PMID:15936327

Structure: ABplapappppa
embryonic cell
Identifier: WBbt:0006457
Parent terms: is a embryonic cell
